Set: PMC5400568-oncotarget-08-21095.nxml--Up-regulated mRNAs
Species: Homo sapiens
Database: Enrichr library Rummagene signatures
Study: PMC5400568
Set type: gene sets mined from supplementary tables of open-access papers
Resource: https://rummagene.com/

Labelled up (11):
ADM CLEC4E CXCL5 CXCL6 KIAA0040 MMP10 MMP3 MMP7 PPBP REG1A REG1B
